Gene list: FOXA1 21572438 ChIP-Seq LNCaP Human
Species: Homo sapiens
Database: Enrichr library ChEA 2022
Study: PMID:21572438
Set type: target genes near binding peaks of a transcription factor in ChIP experiments
Resource: https://maayanlab.cloud/chea3/

Genes (1578):
A1CF, A2M, A4GALT, ABCB1, ABCB5, ABI1, ABLIM3, ACADS, ACADSB, ACAT1, ACRBP, ACTC1, ACTL6A, ACTR2, ACTR6, ADA, ADAD1, ADAM15, ADAM17, ADAMDEC1, ADAMTS3, ADAMTS4, ADAMTSL4, ADAT2, ADCY10,
ADCY5, ADCY7, ADD1, ADH6, ADIG, ADORA3, ADPRHL1, ADRB2, AFAP1L1, AFTPH, AGBL3, AGGF1, AGL, AGPAT5, AGTPBP1, AKAP1, AKAP7, AKIRIN1, AKR1C2, ALDH1A2, ALDH5A1, ALG10B, ALPI, ALPK1, ALPP,
AMELX, AMIGO1, AMIGO3, AMZ1, ANGPTL4, ANK3, ANKAR, ANKDD1A, ANKFY1, ANKRD1, ANKRD26, ANKRD33, ANKRD33B, ANKRD35, ANKRD36, ANKRD46, ANO2, AP1B1, APBA1, APCDD1, APLNR, APOC2, APOL2, AQP7, AR,
ARAP1, AREG, ARF3, ARF5, ARF6, ARG1, ARG2, ARHGAP11A, ARHGAP21, ARHGAP28, ARHGAP6, ARHGEF3, ARMC2, ARRDC4, ARSJ, ASAH2, ASB10, ASB14, ASB15, ASB4, ASF1A, ASNSD1, ATAD2, ATF4, ATF7IP2,
ATG12, ATG3, ATOX1, ATP11A, ATP1A4, ATP8A2, ATP8B4, AVL9, B3GALNT1, B3GNT6, B4GALT4, BAIAP2L2, BARX1, BAZ1A, BBS1, BCAM, BCAR3, BCCIP, BCL11B, BEGAIN, BEND4, BEND6, BFSP1, BLM, BMP1,
BMP2K, BMPR1B, BMPR2, BNIP3L, BOC, BPHL, BRAF, BRD4, BRD9, BRPF3, BSDC1, BTD, BTNL2, C1QTNF8, CA2, CACNA1D, CACNB2, CACNG1, CACYBP, CADM2, CALB1, CALCOCO2, CALCRL, CALHM3, CALM3,
CALML4, CAP1, CAPG, CARNS1, CASKIN1, CASKIN2, CAV2, CBFB, CBLB, CBX7, CCBE1, CCDC122, CCDC149, CCDC3, CCDC33, CCDC39, CCDC54, CCDC68, CCDC83, CCDC88C, CCDC89, CCDC93, CCL11, CCL18, CCL2,
CCL7, CCNC, CCNK, CCNT2, CCR3, CD1D, CD226, CD276, CD28, CD300E, CD44, CD47, CD79B, CD9, CDC42SE2, CDC7, CDCP2, CDH19, CDH5, CDK1, CDK5R2, CDK6, CDKL4, CDKL5, CDKN2A,
CDR2L, CELA1, CELA2B, CELF1, CELF4, CEP120, CER1, CFC1B, CFLAR, CFTR, CGNL1, CH25H, CHAF1B, CHCHD3, CHEK1, CHMP4C, CHRM3, CHRM5, CHRNA4, CHRNG, CIDEA, CKAP2L, CLCA1, CLCC1, CLDN1,
CLEC2D, CLEC3B, CLEC4G, CLN6, CLOCK, CLRN3, CLTB, CLUL1, CMC1, CMPK1, CMPK2, CMYA5, CNBP, CNDP2, CNIH3, CNOT10, CNOT2, CNOT6L, CNPY2, COASY, COBL, COG1, COG3, COG4, COL16A1,
COL28A1, COL9A1, COLEC10, COMMD7, COMTD1, COPS2, COPS6, COQ3, CORO2A, CORT, COX16, COX6A1, COX7A2, CPM, CPSF2, CREBL2, CREG1, CREM, CRHR1, CRIM1, CRISPLD1, CRLF3, CRYBG3, CSAD, CSNK1A1,
CSPG5, CSRNP1, CSRNP2, CSRNP3, CT45A3, CT47A11, CTAGE1, CTBP2, CTNND2, CTSH, CTSW, CTTNBP2NL, CXCL2, CXCL6, CYB561, CYB5B, CYBB, CYBRD1, CYP19A1, CYP1B1, CYP27C1, CYP2U1, CYP2W1, CYP3A4, CYP4B1,
CYP4X1, CYP51A1, CYP7B1, CYYR1, DACT1, DAP, DAPL1, DAZAP2, DBN1, DCAF8, DCK, DCLRE1C, DCUN1D5, DDC, DDN, DDR1, DDX11, DDX17, DEFA6, DEFB135, DHFR, DHRS4L2, DHX32, DICER1, DIO2,
DIP2B, DKK3, DMKN, DMRTA1, DMTF1, DMXL2, DNAH1, DNAH11, DNAH8, DNAI2, DNAJA2, DNAJC1, DNAJC15, DNAJC6, DNAJC9, DNHD1, DNMBP, DOCK1, DOCK10, DOCK11, DPEP3, DPP3, DPP7, DPPA2, DSC3,
DSG4, DSTYK, DTNB, DUOXA2, DUSP1, DUSP5, DUSP6, DYM, DYNC1H1, DYNLRB1, DZIP1L, E2F4, EAF1, EBAG9, EBF2, EBF3, ECHDC1, EDDM3B, EDEM1, EDEM3, EDF1, EEF1E1, EEPD1, EFCAB5, EFEMP2,
EFR3B, EGFR, EHBP1, EHF, EHHADH, EIF2B1, EIF3L, EIF4E3, ELAVL2, ELAVL4, ELFN1, ELMOD1, ELMOD2, EN1, ENAM, ENPP4, ENPP5, ENTPD5, ENTPD6, EPB41L2, EPB41L3, EPHA7, EPHB3, EPHB6, EPS15,
EPS8L3, EPSTI1, ERAP1, ERAP2, ERI3, ERLIN2, ERMAP, ERMP1, ESAM, ESR2, ESRRB, ESRRG, ESYT1, ETS1, ETV4, ETV6, EXOC6, EXT1, EXT2, F2RL2, F7, FA2H, FABP12, FABP5, FABP7,
FAHD2B, FAM110B, FAM135A, FAM13A, FAM161B, FAM169A, FAM181B, FAM3C, FAM43B, FAM81B, FAM8A1, FAM9A, FARS2, FASTKD3, FAT1, FAT4, FBF1, FBLL1, FBXL22, FBXL5, FBXO25, FBXO34, FBXO4, FBXO6, FBXW11,
FCAR, FCER1A, FCF1, FECH, FERMT3, FEZ1, FGD3, FGF12, FGF17, FGF2, FGF23, FGF3, FGFR4, FGL1, FIGNL1, FIGNL2, FJX1, FMNL3, FOSL1, FOXC1, FOXD3, FOXK1, FOXL2, FOXS1, FRAT1,
FRG1, FRMD4B, FRMD6, FRMD7, FTO, FUT9, FXR1, FZD4, G0S2, GABBR1, GADD45A, GADD45G, GALNT12, GAP43, GAS2L3, GBE1, GCC1, GCH1, GCLC, GCSH, GDAP1, GFM1, GFOD1, GFPT1, GH1,
GJB3, GJD2, GLCCI1, GLDC, GLIPR1L2, GLIS1, GM2A, GMCL1, GNAT3, GNG11, GNRH1, GOLGA1, GOLGA7, GOLT1B, GPATCH1, GPBP1, GPLD1, GPR107, GPR119, GPR132, GPR142, GPR149, GPR17, GPX1, GRB10,
GREB1L, GREM1, GRHL2, GRIK1, GRIK4, GRM5, GRN, GSPT2, GSR, GSTM2, GSTO2, GTF2E2, GTF2H2C, GUCY1A2, GUCY2D, GZMA, HABP2, HADHB, HAO1, HAUS2, HAVCR1, HBD, HBP1, HBS1L, HDGF,
HEATR6, HECW2, HEXB, HHEX, HHIP, HHLA2, HIC1, HIVEP3, HK3, HLA-DPA1, HMGXB3, HMHB1, HMX2, HNF1A, HNF1B, HNMT, HNRNPK, HNRNPL, HOPX, HOXA2, HOXB3, HOXD1, HOXD12, HOXD13, HPGDS,
HS6ST3, HSD17B11, HSD17B12, HSD3B2, HSPA2, HTR1A, HTR3B, HTR5A, HUS1B, HYAL2, IBSP, ICA1, ICOS, IDI1, IDUA, IFI27L2, IFI44L, IFIH1, IFIT1B, IFT81, IGBP1, IGF2BP1, IGFL1, IGSF22, IL18RAP,
IL2RA, IL5RA, IMPA1, INHBB, INSL6, INSM2, INTS1, INTS3, IP6K2, IPO11, IQCH, IQGAP2, IRF2BP2, IRF6, IRX2, IRX5, ISL2, ISLR, ITGA6, ITGA8, ITM2B, ITM2C, ITPKB, ITPRIP, IVL,
JAGN1, JAK2, JOSD1, JRKL, KANK3, KATNB1, KBTBD6, KBTBD7, KCNG1, KCNH1, KCNJ14, KCNK1, KCNK16, KCNMB3, KCNN1, KCNQ5, KCNV2, KCTD10, KCTD17, KDELR3, KDM5B, KIAA0319, KIAA0586, KIDINS220, KIF5C,
KIF6, KIF7, KIT, KLC3, KLC4, KLF1, KLF13, KLF17, KLHDC8A, KLHL23, KLHL27, KLHL4, KLK9, KLKB1, KLRC2, KLRC4, KLRD1, KLRF1, KPNA2, KPNA5, KRT10, KRT3, KRT6B, KRT78, KRT83,
KRT86, KRTAP10-11, KRTAP20-3, KRTAP8-1, KTI12, LAMA5, LAMC1, LAMC2, LAP3, LARP1, LARS2, LCE2A, LCE2B, LCE2C, LCE3B, LCE3C, LCE6A, LCN1, LCN6, LDHC, LEKR1, LEPROTL1, LETM2, LGALS9, LGI1,
LHX6, LILRA6, LIMD2, LIN7A, LIPA, LIPI, LIPM, LIX1L, LMAN1, LMNB2, LMO4, LMX1B, LNPEP, LONRF3, LOX, LPO, LRP3, LRRC17, LRRC27, LRRC32, LRRC37B, LRRK2, LRRN3, LRRTM3, LRRTM4,
LSAMP, LSM4, LSR, LTB, LUZP2, LYG1, LYPD6B, LZTFL1, MAGEC1, MAGI1, MAL2, MAN1A2, MANBAL, MANEA, MAP1B, MAP2, MAP3K13, MAP3K6, MAP7, MAPDA, MAPK14, MAPK8IP1, MARVELD3, MAS1, MAT2B,
MBIP, MBP, MBTPS1, MC4R, MC5R, MCC, MCOLN2, MCOLN3, MCTP1, MDFI, MDFIC, MDH1, MED13L, MED17, MED21, MED24, MED9, MEGF11, MEGF6, METAP1, METTL2A, METTL9, MFAP3L, MFHAS1, MFSD1,
MGMT, MGST1, MIA2, MIA3, MID2, MIF4GD, MIPOL1, MITD1, MKRN1, MLH3, MLYCD, MME, MMP14, MMP16, MMP8, MND1, MOCS3, MOG, MORN4, MOSPD1, MPZL3, MRAS, MRGPRD, MRGPRX2, MRPL38,
MRPL39, MRPL53, MS4A1, MS4A12, MS4A2, MT1X, MTBP, MTCH1, MTF2, MTFMT, MTHFD1L, MTIF3, MTMR12, MTMR6, MUSK, MVK, MYBPC2, MYCN, MYF6, MYH10, MYH15, MYH3, MYL12A, MYL6, MYO10,
MYO1A, MYOG, MYPN, MYRIP, NAA15, NAA35, NAB1, NAB2, NACA, NAGK, NAPG, NAV2, NAV3, NCAM1, NCAPG2, NCEH1, NCKAP1L, NCOA7, NCOR1, NCR2, NCSTN, NDFIP1, NDRG3, NDUFA5, NDUFA9,
NDUFAF4, NDUFC1, NDUFS8, NEK11, NFIB, NFKBIE, NHSL2, NID2, NIPAL3, NIPBL, NIPSNAP3A, NIT1, NKX2-1, NKX2-6, NKX3-1, NLRP8, NLRP9, NMD3, NMT2, NOB1, NOBOX, NOC3L, NOLC1, NQO1, NR1H4,
NR2F1, NR5A2, NRCAM, NRL, NRP2, NSMAF, NSMCE1, NSUN5, NSUN6, NTN5, NTRK3, NTS, NUDCD1, NUDT10, NUDT19, NUDT4, NUF2, NUP107, NUP54, NXPH4, NXT1, NYX, OCLN, ODF1, OGFOD2,
OGG1, OLA1, OLFM4, OLFML1, OLIG2, OMG, OR10G2, OR10H2, OR10X1, OR11A1, OR13C5, OR13D1, OR1E2, OR1L4, OR2A14, OR2A7, OR2B3, OR2K2, OR2S2, OR3A3, OR4D5, OR4E2, OR4K2, OR4K5, OR4X1,
OR51B2, OR51D1, OR51F2, OR51Q1, OR51T1, OR51V1, OR52B6, OR52E8, OR52I1, OR56A3, OR56B4, OR5AU1, OR5B17, OR5C1, OR5H6, OR5K2, OR5K4, OR5M3, OR5M8, OR6C6, OR8D4, OR8S1, OR8U8, ORM2, OS9,
OSBPL9, OTUD7A, OVCH1, OVGP1, OXER1, P2RX7, P2RY1, P2RY12, P2RY13, PACSIN1, PACSIN3, PAICS, PAK1, PALMD, PAPOLG, PAPPA2, PAPSS2, PAQR3, PAQR6, PARP12, PATE4, PCBP1, PCDHA2, PCID2, PCTP,
PDCD7, PDE12, PDE3B, PDE6A, PDK1, PDLIM2, PDPN, PDRG1, PDZRN3, PELO, PER1, PEX19, PEX3, PEX5L, PGAP1, PGLYRP3, PGM1, PGPEP1L, PHACTR1, PHEX, PHF3, PHF8, PHKG2, PHLDB1, PIAS3,
PIGC, PIGK, PIGM, PIH1D2, PIK3C2B, PIK3C3, PIP, PKDCC, PKNOX2, PLCB2, PLCB4, PLEKHG3, PLEKHH1, PLEKHO1, PLXNA3, PLXNC1, PLXND1, PMFBP1, PMP2, PNMA2, POC1B, POC5, PODNL1, POF1B, POFUT4,
POGK, POLG, POLR3E, POM121L12, POMP, PON2, PON3, POU1F1, POU4F2, POU5F1B, PPARG, PPFIBP1, PPFIBP2, PPIP5K1, PPM1H, PPP1R12A, PPP1R15B, PPP2R5A, PPP2R5C, PPP2R5D, PRB2, PRDM12, PRDM15, PREP, PRKAG3,
PRKAR1A, PRKG2, PRND, PRR15, PRRX1, PRSS23, PSMA1, PSMA4, PSMC3, PSMC3IP, PSMD1, PSMG4, PSPC1, PSPH, PSTPIP2, PTGR1, PTHLH, PTK2, PTN, PTPN13, PTPRC, PTPRF, PTPRN2, PTX3, PTX4,
PVALB, PXT1, PYCARD, QKI, RAB11A, RAB12, RAB27A, RAB2B, RAB35, RACGAP1, RAD17, RAD21, RAD21L1, RAD51AP2, RAD54B, RAD9B, RALBP1, RALGDS, RALY, RANBP10, RAPGEF3, RARB, RASA2, RASAL1, RASAL3,
RASGEF1C, RASSF6, RBM12B, RBM24, RBM25, RBP5, RCAN3, RCOR3, REEP4, REG1A, REG3G, RELL1, REP15, REPIN1, REPS1, REPS2, RETSAT, REV1, RFPL4A, RGL3, RGMA, RGS10, RGS22, RGS3, RGS8,
RGSL1, RHBDL2, RHO, RHOV, RICTOR, RINL, RIPK1, RIPPLY2, RLN1, RNASE6, RNF128, RNF148, RNF150, RNF17, RNF175, RNF19A, RNF213, RNF25, RNF31, RNF38, RNF8, ROBO1, ROGDI, ROR2, RPF2,
RPL13A, RPL15, RPL26L1, RPP30, RPS7, RRAGD, RREB1, RRH, RSRC1, RTP3, RXFP1, RXFP2, S100A8, SALL1, SAMD13, SAMD9L, SAP18, SAT1, SATB1, SCG5, SCGB1D4, SCHIP1, SCN1B, SCN7A, SCOC,
SCPEP1, SCTR, SDC4, SDCBP2, SDF4, SDHA, SDR39U1, SEC24B, SEH1L, SEMA3G, SEMA5B, SEMA6A, SEMG1, SEPSECS, SERINC5, SERPINA3, SERPINB8, SERPINB9, SERPINE2, SERPINE3, SERPINF1, SERPING1, SETD5, SETX, SFMBT2,
SFRP2, SFTA2, SFXN4, SGK2, SH2B3, SH2D4A, SH2D7, SH3BGRL3, SH3GLB2, SH3KBP1, SHC2, SHF, SHMT2, SHROOM3, SIAH2, SIDT1, SIGLEC5, SIGLEC8, SIK1, SIPA1L2, SIRT1, SIRT5, SIX6, SKAP2, SKIL,
SLAIN2, SLC12A5, SLC16A10, SLC16A13, SLC16A4, SLC16A9, SLC17A4, SLC22A15, SLC25A35, SLC25A36, SLC25A37, SLC26A2, SLC26A3, SLC28A2, SLC2A3, SLC35C1, SLC35D3, SLC36A1, SLC36A2, SLC37A3, SLC38A11, SLC41A2, SLC45A2, SLC4A10, SLC5A9,
SLC6A12, SLC6A20, SLC6A3, SLC75A1, SLC7A11, SLC7A13, SLC9A3, SLC9A8, SLC9A9, SLCO1A2, SLFNL1, SLIT1, SLIT2, SLITRK6, SLMAP, SMAD2, SMARCA1, SMARCA2, SMARCC1, SMC6, SMPD1, SMPDL3B, SMS, SNAPC1, SNED1,
SNF8, SNIP1, SNN, SNRNP27, SNRNP40, SNRPC, SNX15, SNX19, SNX2, SNX20, SNX21, SNX3, SOSTDC1, SP2, SPA17, SPAG4, SPAG7, SPATS2L, SPDYE2, SPINT1, SPINT3, SPOCK3, SPRR2G, SPRR3, SPZ1,
SRD5A1, SRGAP2, SRI, SRP19, SRPRB, SSH3, ST3GAL1, ST7L, ST8SIA3, STAM, STAM2, STAR, STARD3, STARD3NL, STAT1, STBD1, STK38, STK39, STRN3, STX18, SULT1B1, SULT1E1, SUMO4, SUN1, SUN5,
SUSD3, SUZ12, SVIP, SVOP, SWAP70, SYCE2, SYDE2, SYNGR2, SYNJ1, TAAR8, TACO1, TADA1, TADA2B, TAF2, TAF7, TAGLN, TAOK1, TARBP1, TAS1R2, TAS2R16, TAS2R3, TAS2R43, TAS2R7, TAS2R9, TAT,
TATDN2, TBC1D1, TBC1D15, TBCC, TBK1, TBL1Y, TCERG1, TCF23, TCP11L2, TCTN1, TECPR1, TERF2, TEX14, TFAM, TFDP3, TFIP11, TFPI2, TGFB2, TGFB3, TGM1, TGM7, THAP10, THG1L, TIFAB, TIMELESS,
TIMM17A, TIPARP, TLL1, TLR8, TM4SF19, TM4SF20, TM9SF2, TM9SF3, TMC7, TMED8, TMEM106C, TMEM109, TMEM117, TMEM123, TMEM125, TMEM126A, TMEM132A, TMEM132D, TMEM135, TMEM138, TMEM144, TMEM14C, TMEM154, TMEM158, TMEM164,
TMEM184B, TMEM229B, TMEM232, TMEM26, TMEM40, TMEM61, TMEM80, TMIE, TMT1A, TMTC2, TNFAIP6, TNFAIP8, TNFRSF11B, TNFRSF13C, TNFSF10, TNK2, TNKS2, TNP1, TNPO3, TOB2, TOMM5, TOP2A, TOPBP1, TOR1AIP1, TOR3A,
TOX3, TP53BP1, TP53INP1, TPM4, TPP1, TPSAB1, TRAF1, TRDMT1, TRIM25, TRIM26, TRIM28, TRIM3, TRIM4, TRIM61, TRIM62, TRIM68, TRPC1, TRPM3, TSC22D1, TSGA10IP, TSGA13, TSHB, TSHZ1, TSPAN6, TSPYL5,
TTC36, TTC39A, TTC7B, TTLL6, TUBA3C, TUSC3, TXNDC11, TXNRD1, TYR, TYRO3, TYRP1, UBAP1, UBASH3A, UBE2Q2, UBE4B, UBL3, UBL7, UBLCP1, UBN2, UBR5, UBXN7, UCP3, UGGT1, UGGT2, UGP2,
UGT1A8, UGT2B7, UHRF2, ULK3, UNC13B, UNC13C, UPK1B, UPP1, USO1, USP10, USP24, USP3, USP32, USP33, USP40, USP9X, USPL1, VAMP4, VCF2, VEPH1, VEZF1, VN1R4, VNN1, VPS13A, VPS13B,
VPS33A, VPS35, VPS4A, VSTM2A, WASF3, WBP4, WDFY4, WDR11, WDR24, WDR36, WDR4, WDR49, WDR54, WDR59, WDR72, WEE1, WFDC10B, WNT11, WWC1, XCR1, XDH, XKR5, XRCC6, YEATS2, YIPF4,
YIPF5, YWHAE, YWHAZ, ZBED5, ZBTB16, ZBTB24, ZBTB25, ZBTB26, ZBTB8A, ZBTB9, ZC3H12D, ZC3H15, ZCCHC7, ZDHHC14, ZDHHC24, ZFAND5, ZFC3H1, ZFY, ZMYM2, ZMYND8, ZNF117, ZNF217, ZNF23, ZNF239, ZNF277,
ZNF282, ZNF283, ZNF311, ZNF334, ZNF341, ZNF383, ZNF385B, ZNF396, ZNF410, ZNF415, ZNF420, ZNF462, ZNF503, ZNF585A, ZNF592, ZNF607, ZNF610, ZNF662, ZNF678, ZNF74, ZNF80, ZNRF1, ZP4, ZRANB2, ZRANB3,
ZSCAN10, ZSCAN16, ZSCAN20
